AUA codon-amino acid adaptor activity
Candida dubliniensis CD36, Gene Ontology annotations

A triplet codon-amino acid adaptor activity that recognizes an AUA codon.

Identifier: GO:0033435
Synonyms: ATA codon-amino acid adaptor activity
Parent terms: is a triplet codon-amino acid adaptor activity
Aspect: molecular function
Evidence codes: ISM sequence model

Genes annotated directly (1):
- tI(UAU)1: enables, ISM PMID:9023104
